Organism: Saccharomyces cerevisiae S288C
Source: Gene Ontology annotations
Aspect: molecular function
Further genes annotated only to more specific terms: 325
Evidence codes: IEA electronic annotation

Genes annotated directly: enables, IEA (4):
DBP3, DED1, DBP1, DBP2

GO term: catalytic activity, acting on RNA
Catalytic activity that acts to modify RNA.
Identifier: GO:0140098
Parent terms: is a catalytic activity, acting on a nucleic acid
Child terms with annotated genes: first spliceosomal transesterification activity (10); second spliceosomal transesterification activity (12); RNA helicase activity (44); RNA nuclease activity (108); RNA methyltransferase activity (36); RNA guanylyltransferase activity (2); RNA ligase activity (1); RNA strand annealing activity (4); DNA/RNA helicase activity (6); mRNA 5'-diphosphatase activity (2); RNA polymerase activity (35); snRNA pseudouridine synthase activity (3); RNA NAD+-cap (NAD+-forming) hydrolase activity (2); RNA NAD-cap (NMN-forming) hydrolase activity (1); rRNA pseudouridine synthase activity (3); catalytic activity, acting on a tRNA (115); catalytic activity, acting on a rRNA (18); RNA topoisomerase activity (1); mRNA 5'-triphosphate monophosphatase activity (2)
